Organism: Homo sapiens
Source: miEAA, NPInter mature

microRNAs (62):
- hsa-miR-146b-3p
- hsa-miR-222-3p
- hsa-miR-522-3p
- hsa-miR-150-3p
- hsa-miR-34a-3p
- hsa-miR-1286
- hsa-miR-1226-3p
- hsa-miR-126-3p
- hsa-miR-4306
- hsa-miR-194-3p
- hsa-miR-1197
- hsa-miR-22-3p
- hsa-miR-466
- hsa-miR-592
- hsa-miR-34b-3p
- hsa-miR-3194-5p
- hsa-miR-4270
- hsa-miR-1827
- hsa-miR-2278
- hsa-miR-1908-5p
- hsa-miR-603
- hsa-miR-936
- hsa-miR-30c-2-3p
- hsa-miR-4269
- hsa-miR-615-3p
- hsa-miR-29b-1-5p
- hsa-miR-34c-3p
- hsa-miR-30c-1-3p
- hsa-miR-769-3p
- hsa-miR-1321
- hsa-miR-765
- hsa-miR-663a
- hsa-miR-377-3p
- hsa-miR-3166
- hsa-miR-132-3p
- hsa-miR-449c-3p
- hsa-miR-645
- hsa-miR-3179
- hsa-miR-663b
- hsa-miR-1205
- hsa-miR-1204
- hsa-miR-1266-5p
- hsa-miR-583
- hsa-miR-140-3p
- hsa-miR-328-3p
- hsa-miR-650
- hsa-miR-202-3p
- hsa-miR-588
- hsa-miR-224-3p
- hsa-miR-629-3p
- hsa-miR-323b-3p
- hsa-miR-146a-3p
- hsa-miR-449b-3p
- hsa-miR-1202
- hsa-miR-338-3p
- hsa-miR-185-3p
- hsa-miR-498-5p
- hsa-miR-1227-3p
- hsa-miR-1267
- hsa-miR-589-3p
- hsa-miR-296-3p
- hsa-miR-449a

microRNA set: GPX3
